Th17 cell differentiation pathway
Homo sapiens, Harmonizome dataset WikiPathways Pathways 2024

Link: https://www.wikipathways.org/pathways/WP5130.html
Set type: pathway
Association: protein-pathway associations from curated pathways
Measurement: association by literature curation

Genes (69):
- SOCS3 (suppressor of cytokine signaling 3)
- RXRA (retinoid X receptor alpha)
- FOS (Fos proto-oncogene, AP-1 transcription factor subunit)
- PER1 (period circadian regulator 1)
- LCK (LCK proto-oncogene, Src family tyrosine kinase)
- IL17A (interleukin 17A)
- HSP90AA1 (heat shock protein 90 alpha family class A member 1)
- IKBKB (inhibitor of nuclear factor kappa B kinase subunit beta)
- LAT (linker for activation of T cells)
- IL21 (interleukin 21)
- CD247 (CD247 molecule)
- CLOCK (clock circadian regulator)
- TGFBR1 (transforming growth factor beta receptor 1)
- ZAP70 (zeta chain of T cell receptor associated protein kinase 70)
- IL23R (interleukin 23 receptor)
- CD3G (CD3 gamma subunit of T-cell receptor complex)
- IL17F (interleukin 17F)
- MTOR (mechanistic target of rapamycin kinase)
- HIF1A (hypoxia inducible factor 1 subunit alpha)
- IL22 (interleukin 22)
- NFKB1 (nuclear factor kappa B subunit 1)
- TYK2 (tyrosine kinase 2)
- RORC (RAR related orphan receptor C)
- STAT3 (signal transducer and activator of transcription 3)
- STAT1 (signal transducer and activator of transcription 1)
- IL2RA (interleukin 2 receptor subunit alpha)
- CD3E (CD3 epsilon subunit of T-cell receptor complex)
- SMAD2 (SMAD family member 2)
- CD3D (CD3 delta subunit of T-cell receptor complex)
- PLCG1 (phospholipase C gamma 1)
- JAK2 (Janus kinase 2)
- GATA3 (GATA binding protein 3)
- FOXP3 (forkhead box P3)
- IL4R (interleukin 4 receptor)
- PPP3CA (protein phosphatase 3 catalytic subunit alpha)
- IL27RA (interleukin 27 receptor subunit alpha)
- NFKBIA (NFKB inhibitor alpha)
- IFNG (interferon gamma)
- STAT5A (signal transducer and activator of transcription 5A)
- IFNGR1 (interferon gamma receptor 1)
- IRF4 (interferon regulatory factor 4)
- IL27 (interleukin 27)
- PRKCQ (protein kinase C theta)
- CD4 (CD4 molecule)
- IL6R (interleukin 6 receptor)
- IL4 (interleukin 4)
- RORA (RAR related orphan receptor A)
- TGFB1 (transforming growth factor beta 1)
- MAPK14 (mitogen-activated protein kinase 14)
- IL2 (interleukin 2)
- NFATC1 (nuclear factor of activated T cells 1)
- AHR (aryl hydrocarbon receptor)
- RUNX1 (RUNX family transcription factor 1)
- NFIL3 (nuclear factor, interleukin 3 regulated)
- TBX21 (T-box transcription factor 21)
- IL1B (interleukin 1 beta)
- CRY1 (cryptochrome circadian regulator 1)
- MAPK8 (mitogen-activated protein kinase 8)
- IL6 (interleukin 6)
- JUN (Jun proto-oncogene, AP-1 transcription factor subunit)
- STAT6 (signal transducer and activator of transcription 6)
- RARA (retinoic acid receptor alpha)
- HLA-DMA (major histocompatibility complex, class II, DM alpha)
- JAK1 (Janus kinase 1)
- IL21R (interleukin 21 receptor)
- NR1D1 (nuclear receptor subfamily 1 group D member 1)
- BMAL1 (basic helix-loop-helix ARNT like 1)
- IL23A (interleukin 23 subunit alpha)
- MAPK1 (mitogen-activated protein kinase 1)
